Organism: Homo sapiens
Source: Probes & Drugs

Targets (6):
- PDE4D (phosphodiesterase 4D): biochemical pActivity 7.25
- PDE3A (phosphodiesterase 3A): biochemical pActivity 5.29
- PDE4A (phosphodiesterase 4A): biochemical pActivity 7.25
- PDE3B (phosphodiesterase 3B): biochemical pActivity 5.29
- PDE4B (phosphodiesterase 4B): biochemical pActivity 7.25
- PDE4C (phosphodiesterase 4C): biochemical pActivity 7.25

Compound: RS-14491
